ACOT4
Homo sapiens, miEAA, miRTarBase mature

microRNAs (2):
- hsa-miR-7-5p
- hsa-miR-335-5p
